Organism: Homo sapiens
Source: ChEA3, Enrichr query co-occurrence library
Content: the 300 genes that most often appear with the factor in gene lists submitted for enrichment analysis

Co-occurring genes (298):
PTP4A3, NR1H4, HNF4A, TINAGL1, ESR1, PPARG, PPARA, FBF1, DLEC1, PCK1, AURKB, CDKN1A, ADH7, APOB, FMO4, NR1I3, SGK3, NR5A2, VDR, EGFR, MYC, FOS, ABCB1, JUN, HSD17B2,
PPARGC1A, EGR1, BHLHE40, NR3C1, HMGCS2, ABCG2, AKR1B1, VSIG2, NCOA3, ABCC2, CPNE1, ALDOB, SOAT2, CYP21A2, HIF1A, CCND1, A1CF, CXCL10, DDC, PRNP, CFTR, THRB, SLC2A2, CEBPA, IGF1,
PSMA7, NR5A1, NFIA, MYB, FBP1, DPP4, FOXA3, ALDH1A1, FOXA2, MT-TP, FABP1, MAT1A, C3, HOOK1, APOA1, FOXO3, CELSR1, DIDO1, ACOX2, HNF1A, ZBTB16, CD36, MAP4K5, PRDM1, FKBP5,
FANCA, AGXT, MELTF, FOXA1, XDH, STAT1, PDPK1, STAT3, IQGAP2, KLF4, PAH, SLC22A1, RUNX1, SLC27A2, FOXO1, PAPSS2, RXRA, ETS1, TMPRSS2, DDR2, PRKCSH, POLR2D, FLNB, ATF3, GJB1,
PROC, HOOK2, FOXP1, SGK1, SELENOP, ONECUT2, IGFBP1, VIL1, CEBPB, NFKB1, RETREG1, FZR1, EHHADH, PKLR, EPAS1, TP53, CDHR5, IRF8, SMAD3, LGALS12, VEGFA, LRIG1, SREBF1, SLC38A4, RORC,
SERPINE1, NR0B2, MECOM, PIPOX, SULT1C4, ELF3, GHR, PROM1, RORA, PIK3R1, ESRRG, NR3C2, NANOS2, TTR, NR4A1, GATA4, MME, CHEK2, KRT18, DUSP12, CP, PXDN, S100G, LIPC, HECA,
PLPPR3, BCL2, IRS1, CYP2E1, LGALS3, E2F1, HPGD, ALDH1L1, TAT, HHAT, RAPGEF4, RARA, ACSL1, AHR, CEBPD, ANK3, G6PC1, ABAT, F2, MYCN, F5, LPL, SOX9, MEP1A, GATA6,
GC, LPIN1, UGT1A1, GATA3, CA2, RARB, KIT, APOE, CTDSP2, PROX1, NR4A2, BCHE, CXXC1, DDIT4, SLC2A5, ABCC3, HNF1B, SLC3A1, MFSD2A, NFE2L2, AADAC, ERBB3, APP, ADRB2, TCF7L2,
NFIB, MLXIPL, KHSRP, CMBL, HNF4G, CXCL12, GDF15, HPD, KLF5, GNMT, FMO5, TFRC, IL1RN, DPYD, ABCA1, SBDS, CCN2, ATP1B1, ABCB4, IYD, CDHR2, ETS2, CAT, FGA, LEF1,
SOX6, CEACAM1, CYP1A1, PAEP, CPT1A, ID1, VCAM1, ESR2, CD44, CIDEC, PDK4, KLF15, CREB3L3, KCNK5, EPHX2, BCL6, MYLK, ANKS4B, HGD, CXCR4, PTGS2, AMBP, TBX3, PPARD, GADD45A,
DUSP6, CFI, ALPL, AKR1D1, FGFR2, MOGAT2, MMP2, ACE2, HAAO, MBL2, SLC47A1, SOCS3, FN1, IL1B, ADH1A, FGFR3, CDX2, NT5E, MAOB, HAL, PRKCA, GPD1, CDO1, CDH17, DNPEP,
LBP, DHX8, FGL1, NQO1, NTRK2, HOMER2, IRS2, HABP2, KDR, FGG, PON1, C1QTNF1, DSP, NEDD4L, EFNA2, PIGR, EHF, FOSL2, NR2F2, VIPR1, TRPM2, PPP1R1B, BRCA1

Transcription factor: NR1I2 (nuclear receptor subfamily 1 group I member 2)
